complex cortical dysplasia with other brain malformations 12
Rattus norvegicus, Rat Genome Database disease ontology annotations

A complex cortical dysplasia with other brain malformations characterized by severe to profound neurodevelopmental delay with absent speech, central hypotonia, peripheral spasticity, cortical visual impairment, and dysmorphic craniofacial features that has material basis in homozygous or compound heterozygous mutations in the CAMSAP1 gene on chromosome 9q34.

Identifier: DOID:0061141
Synonyms: CAMSAP1-RELATED NEURONAL MIGRATION DISORDER; CDCBM12; CORTICAL DYSPLASIA, COMPLEX, WITH OTHER BRAIN MALFORMATIONS 12
Parent terms: is a autosomal recessive disease; is a complex cortical dysplasia with other brain malformations
Evidence codes: ISO sequence orthology

Genes annotated directly (1):
- Camsap1 (calmodulin regulated spectrin-associated protein 1): ISO from OMIM; ISO from ClinVar PMID:25741868
